positive regulation of pulmonary blood vessel remodeling (GO:1905111)
Mus musculus, miEAA, GO Annotations mature

microRNAs (3):
- mmu-miR-143-3p
- mmu-miR-17-5p
- mmu-miR-20a-5p
